# interleukin-2 binding

Organism: Sus scrofa
Source: Gene Ontology annotations
Aspect: molecular function
Evidence codes: IBA biological aspect of ancestor; IEA electronic annotation

Binding to interleukin-2.

Genes annotated directly (3):
- IL2RA (interleukin 2 receptor subunit alpha): enables, IEA
- IL2RB (interleukin 2 receptor subunit beta): enables, IBA; IEA
- IL2RG (interleukin 2 receptor subunit gamma): enables, IEA

Identifier: GO:0019976
Synonyms: IL-2 binding
Parent terms: is a growth factor binding; is a cytokine binding
